# sialic acid transmembrane transporter activity (GO:0015136)

Organism: Homo sapiens
Source: miEAA, GO Annotations indirect mature

microRNAs (16):
hsa-miR-124-3p, hsa-miR-142-3p, hsa-miR-1827, hsa-miR-21-5p, hsa-miR-26b-5p, hsa-miR-323a-3p, hsa-miR-335-5p, hsa-miR-4255, hsa-miR-4328, hsa-miR-633, hsa-miR-6504-3p, hsa-miR-6808-5p, hsa-miR-6866-5p, hsa-miR-6893-5p, hsa-miR-940, hsa-miR-98-5p
